Organism: Caenorhabditis elegans
Source: WormEnrichr library Phenotypes WormBase 2018
Set type: genes associated with a phenotype

Genes (52):
asg-1, atp-1, C30H6.9, cad-1, clsp-1, cogc-5, cox-4, cox-5B, cox-7C, cyc-1, dnj-21, ech-1.2, epg-3, epg-4, epg-5, etfa-1, F25H5.10, fars-1, gcsh-2, haf-1, iars-2, idha-1, K07A12.5, lin-61, lpd-5,
lsy-22, mrpl-15, mrpl-23, mrpl-47, mrpl-54, mrps-27, mrps-30, mrps-6, ndub-10, ndub-7, nduf-6, nhr-40, npa-1, nuo-2, nuo-6, oxa-1, pcm-1, pif-1, rab-7, rec-1, rpl-24, rps-10, spg-7, tfg-1, tin-44,
tufm-2, W03C9.5

Set: protein metabolism variant WBPhenotype:0001644
